dyb-1
Caenorhabditis elegans, WormEnrichr library PPI Hubs BioGRID 2018

Set type: interaction partners of the named gene

Genes (35):
abi-1, acly-2, alx-1, atn-1, B0303.7, brp-1, C34B2.4, C44B9.2, C50E3.13, cla-1, ctn-1, efl-2, epg-2, F33D4.6, F57C2.5, F59C12.3, gldi-4, gpd-3, ifb-2, ifc-2, ifd-1, ifp-1, ipgm-1, magu-4, ndub-10,
nft-1, ntl-2.2, pdi-3, rpt-4, slfl-5, snx-6, stn-1, trak-1, unc-15, zip-3
